terminal arrest variable WBPhenotype:0000063
Caenorhabditis elegans, WormEnrichr library Phenotypes WormBase 2018

Set type: genes associated with a phenotype

Genes (17):
- asg-1 (putative ATP synthase subunit g 1, mitochondrial)
- atp-1 (ATP synthase subunit alpha, mitochondrial)
- F25H2.4 (MPN domain-containing protein)
- fars-1 (phenylalanine--tRNA ligase)
- idha-1 (putative isocitrate dehydrogenase)
- K07A12.5 (MBD domain-containing protein;Pre-mRNA-splicing factor SLU7;Pre-mRNA-splicing factor SYF2)
- ncbp-1 (Nuclear cap-binding protein subunit 1)
- nuo-2 (NADH dehydrogenase)
- rpl-19 (Large ribosomal subunit protein eL19)
- rpl-23A.2 (Large ribosomal subunit protein uL23B)
- rps-20 (Small ribosomal subunit protein uS10)
- rps-26 (Small ribosomal subunit protein eS26)
- rps-7 (Small ribosomal subunit protein eS7)
- snap-29 (Soluble NSF attachment protein 29)
- tin-44 (putative mitochondrial import inner membrane translocase subunit tin-44)
- vab-10 (Calponin-homology (CH) domain-containing protein;GAR domain-containing protein;Microtubule-actin cross-linking factor 1;Nesprin-1;Spectrin beta chain)
- vha-10 (putative V-type proton ATPase subunit G)
